Organism: Danio rerio
Source: Gene Ontology annotations
Aspect: biological process
Evidence codes: IBA biological aspect of ancestor; IEA electronic annotation

Genes annotated directly (3):
- zp3.1: involved in, IEA
- zp3.2: involved in, IEA
- zp3a.1: involved in, IBA; IEA

Genes annotated directly: involved in, IBA (8):
- izumo1 (izumo sperm-egg fusion 1)
- si:zfos-1505d6.3 (si:zfos-1505d6.3)
- zp2.1
- zp2.3
- zp2.5
- zp2.6
- zp3c
- zp3d.2

GO term: binding of sperm to zona pellucida
The process in which the sperm binds to the zona pellucida glycoprotein layer of the egg. The process begins with the attachment of the sperm plasma membrane to the zona pellucida and includes attachment of the acrosome inner membrane to the zona pellucida after the acrosomal reaction takes place.
Identifier: GO:0007339
Parent terms: is a sperm-egg recognition
